# cytoplasmic side of dendritic spine plasma membrane (GO:1990780)

Organism: Mus musculus
Source: miEAA, GO Annotations indirect mature

microRNAs (2):
mmu-miR-26a-5p, mmu-miR-7b-5p
